BBSome binding
Canis lupus familiaris, Gene Ontology annotations

Binding to a BBSome complex.

Identifier: GO:0062063
Parent terms: is a protein-containing complex binding
Aspect: molecular function
Evidence codes: IBA biological aspect of ancestor; IEA electronic annotation

Genes annotated directly (1):
- DZIP1 (DAZ interacting zinc finger protein 1): enables, IBA; IEA
